Organism: Mus musculus
Source: Mouse Genome Informatics, Mammalian Phenotype annotations of single-gene genotypes

Genes whose perturbation gives this phenotype (1):
- Fgfr2 (fibroblast growth factor receptor 2): Fgfr2<tm3.1Lni>/Fgfr2<tm3.1Lni> PMID:12135917

Further genes annotated to more specific terms (14):
917M, Axin2, Cthrc1, Fgfr1, Fzd9, Htr1b, Irs1, Itln1, Mir185, Notch3, Runx2, Runx3, Sostdc1, Tnni2

Phenotype: abnormal osteoblast proliferation
anomaly in the ability of osteoblasts to undergo expansion by cell division; osteoblasts are skeletogenic cells that secrete osteoid, are capable of producing mineralized (hydroxyapatite) matrix, are located adjacent to or within osteoid tissue, and arise from the transformation of a preosteoblast cell
Identifier: MP:0030437
Parent terms: is a abnormal cell proliferation; is a abnormal osteoblast physiology
Child terms with annotated genes: increased osteoblast proliferation (7); decreased osteoblast proliferation (7)
